Organism: Homo sapiens
Source: miEAA, SM2miR mature

microRNAs (5):
hsa-miR-181a-5p, hsa-miR-155-5p, hsa-miR-21-5p, hsa-miR-142-5p, hsa-miR-16-1-3p

microRNA set: Triptolide
